Organism: Mus musculus
Source: miEAA, GO Annotations indirect mature

microRNAs (1):
mmu-miR-149-5p

microRNA set: aminobutyraldehyde dehydrogenase activity (GO:0019145)
